CEP41 (Homo sapiens): relations recorded in curated interaction databases

CEP41 interacts with ARFIP1 (BioGRID) [PMID 35831314]; ATP12A (BioGRID) [PMID 33961781]; BICD1 (BioGRID) [PMID 28718761]; BICD2 (BioGRID) [PMID 28718761]; CEP63 (IntAct) [PMID 35709258]; CERS2 (BioGRID) [PMID 33961781]; CS (BioGRID) [PMID 34079125]; CTU2 (BioGRID) [PMID 33961781]; DCTN1 (IntAct/BioGRID) [PMID 26638075, 34079125]; DMWD (IntAct) [PMID 32814053]; DYNC1LI2 (BioGRID) [PMID 28718761]; H2BC9 (IntAct/BioGRID) [PMID 30021884]; HIP1R (BioGRID) [PMID 26344197]; MAPT (IntAct) [PMID 35063084]; MKI67 (IntAct/BioGRID) [PMID 26949251]; MVB12A (BioGRID) [PMID 26344197]; PRKN (BioGRID) [PMID 35509820]; PRPH (BioGRID) [PMID 34079125]; RBM14 (BioGRID) [PMID 33961781]; RIC8B (BioGRID) [PMID 33961781]; SNCG (BioGRID) [PMID 35831314]; SPRED1 (IntAct) [PMID 32814053]; TRIM67 (BioGRID) [PMID 36215168]; TUBA1A (IntAct/BioGRID) [PMID 29568061]; TUBB (BioGRID) [PMID 34079125].
CEP41 interacts with URM1 (BioGRID) [PMID 33961781]; VIM (BioGRID) [PMID 34079125]; WARS1 (BioGRID) [PMID 26344197]; XPO1 (BioGRID) [PMID 26673895].